Organism: Homo sapiens
Source: miEAA, HMDD precursor

microRNAs (5):
hsa-mir-155, hsa-mir-214, hsa-mir-486-1, hsa-mir-199a-2, hsa-mir-21

microRNA set: Sezary Disease
